# endoplasmic reticulum unfolded protein response

Organism: Gallus gallus
Source: Gene Ontology annotations
Aspect: biological process
Evidence codes: IBA biological aspect of ancestor; IEA electronic annotation; ISS sequence or structural similarity

The series of molecular signals generated as a consequence of the presence of unfolded proteins in the endoplasmic reticulum (ER) or other ER-related stress; results in changes in the regulation of transcription and translation.

Genes annotated directly (3):
- ERLEC1 (endoplasmic reticulum lectin 1): involved in, IEA; IBA
- PTPN1 (protein tyrosine phosphatase non-receptor type 1): involved in, IEA; ISS
- YOD1 (YOD1 deubiquitinase): involved in, IBA; IEA; ISS

Genes annotated directly: involved in, IEA (14):
- STUB1 (STIP1 homology and U-box containing protein 1)
- ERN1 (endoplasmic reticulum to nucleus signaling 1)
- EIF2AK3 (eukaryotic translation initiation factor 2 alpha kinase 3)
- ERN2 (endoplasmic reticulum to nucleus signaling 2)
- AATF (apoptosis antagonizing transcription factor)
- ASB11 (ankyrin repeat and SOCS box containing 11)
- ATF4 (activating transcription factor 4)
- BHLHA15 (basic helix-loop-helix family member a15)
- RNF7 (ring finger protein 7)
- SIRT1 (sirtuin 1)
- VAPB (VAMP associated protein B and C)
- XBP1 (X-box binding protein 1)
- CREB3L4 (cAMP responsive element binding protein 3 like 4)
- QRICH1 (glutamine rich 1)

Genes annotated directly: involved in, IBA (12):
- ATF6B (activating transcription factor 6 beta)
- EDEM2 (ER degradation enhancing alpha-mannosidase like protein 2)
- ERO1A (endoplasmic reticulum oxidoreductase 1 alpha)
- ERO1B (endoplasmic reticulum oxidoreductase 1 beta)
- HERPUD1 (homocysteine inducible ER protein with ubiquitin like domain 1)
- HERPUD2 (HERPUD family member 2)
- PARP6 (poly(ADP-ribose) polymerase family member 6)
- PARP8 (poly(ADP-ribose) polymerase family member 8)
- SELENOS (selenoprotein S)
- SERP1 (stress associated endoplasmic reticulum protein 1)
- TMBIM4 (transmembrane BAX inhibitor motif containing protein 4)
- TMTC4 (transmembrane and tetratricopeptide repeat containing 4)

Genes annotated directly: involved in, IBA; IEA (7):
TBL2, DERL3, WFS1, CDK5RAP3, AMFR, PARP16, HSPA5

Further genes annotated to more specific terms (6):
- DNAJC10 (DnaJ heat shock protein family (Hsp40) member C10)
- EIF2S1 (eukaryotic translation initiation factor 2 subunit alpha)
- NFE2L2 (nuclear factor, erythroid 2 like 2)
- RPAP2 (RNA polymerase II associated protein 2)
- RTCB (RNA 2',3'-cyclic phosphate and 5'-OH ligase)
- ZBTB8OS (zinc finger and BTB domain containing 8 opposite strand)

Identifier: GO:0030968
Synonyms: ER unfolded protein response; erUPR
Parent terms: is a response to endoplasmic reticulum stress; is a intracellular signal transduction; part of cellular response to unfolded protein
Child terms with annotated genes: IRE1-mediated unfolded protein response (9); PERK-mediated unfolded protein response (6)
